# midazolam

Organism: Rattus norvegicus
Source: DrugCentral

Targets (18):
- Gabra1 (gamma-aminobutyric acid type A receptor subunit alpha 1): pKi 8.7; ion channel
- Gabra2 (gamma-aminobutyric acid type A receptor subunit alpha 2): pKi 8.7; ion channel
- Gabra3 (gamma-aminobutyric acid type A receptor subunit alpha 3): pKi 8.7; ion channel
- Gabra4 (gamma-aminobutyric acid type A receptor subunit alpha 4): pKi 8.7; ion channel
- Gabra5 (gamma-aminobutyric acid type A receptor subunit alpha 5): pKi 8.7; ion channel
- Gabra6 (gamma-aminobutyric acid type A receptor subunit alpha6): pKi 8.7; ion channel
- Gabrb1 (gamma-aminobutyric acid type A receptor subunit beta1): pKi 8.7; ion channel
- Gabrb2 (gamma-aminobutyric acid type A receptor subunit beta 2): pKi 8.7; ion channel
- Gabrb3 (gamma-aminobutyric acid type A receptor subunit beta 3): pKi 8.7; ion channel
- Gabrd (gamma-aminobutyric acid type A receptor subunit delta): pKi 8.7; ion channel
- Gabre (gamma-aminobutyric acid type A receptor subunit epsilon): pKi 8.7; ion channel
- Gabrg1 (gamma-aminobutyric acid type A receptor subunit gamma 1): pKi 8.7; ion channel
- Gabrg2 (gamma-aminobutyric acid type A receptor subunit gamma 2): pKi 8.7; ion channel
- Gabrg3 (gamma-aminobutyric acid type A receptor subunit gamma 3): pKi 8.7; ion channel
- Gabrp (gamma-aminobutyric acid type A receptor subunit pi): pKi 8.7; ion channel
- Gabrq (gamma-aminobutyric acid type A receptor subunit theta): pKi 8.7; ion channel
- Trhr (thyrotropin releasing hormone receptor): antagonist; pKi 5.49; gpcr
- Tspo (translocator protein): pKi 8.7; membrane receptor
